PMC7831924 F2
Homo sapiens, Enrichr library PFOCR Pathways 2023

Study: PMC7831924
Set type: genes read from a pathway figure of a published paper
Resource: https://pfocr.wikipathways.org/

Genes (19):
- AMOTL2 (angiomotin like 2)
- CBX7 (chromobox 7)
- CUL7 (cullin 7)
- DNMT1 (DNA methyltransferase 1)
- EGFR (epidermal growth factor receptor)
- GSC (goosecoid homeobox)
- GSK3B (glycogen synthase kinase 3 beta)
- HDAC9 (histone deacetylase 9)
- IKBKE (inhibitor of nuclear factor kappa B kinase subunit epsilon)
- LATS1 (large tumor suppressor kinase 1)
- LATS2 (large tumor suppressor kinase 2)
- MST1 (macrophage stimulating 1)
- MTOR (mechanistic target of rapamycin kinase)
- NEDD4 (NEDD4 E3 ubiquitin protein ligase)
- SAV1 (salvador family WW domain containing protein 1)
- TAFAZZIN (tafazzin, phospholipid-lysophospholipid transacylase)
- TEAD1 (TEA domain transcription factor 1)
- TEAD2 (TEA domain transcription factor 2)
- TEAD4 (TEA domain transcription factor 4)
